Organism: Mus musculus
Source: miEAA, miRTarBase mature

microRNAs (2):
mmu-miR-17-5p mmu-let-7b-5p

microRNA set: Rnf213
